Organism: Mus musculus
Source: Enrichr library Tabula Muris
Set type: marker genes of a cell type
Resource: https://tabula-muris.ds.czbiohub.org/

Genes (83):
- A1cf (APOBEC1 complementation factor)
- Aard (alanine and arginine rich domain containing protein)
- Ace2 (angiotensin converting enzyme 2)
- Adamts18 (ADAM metallopeptidase with thrombospondin type 1 motif 18)
- Arg1 (arginase, liver)
- Arx (aristaless related homeobox)
- Atf3 (activating transcription factor 3)
- Avpr1b (arginine vasopressin receptor 1B)
- Basp1 (brain abundant, membrane attached signal protein 1)
- Bend7 (BEN domain containing 7)
- C8b (complement component 8, beta polypeptide)
- Cacng4 (calcium channel, voltage-dependent, gamma subunit 4)
- Calb1 (calbindin 1)
- Cryba2 (crystallin, beta A2)
- Cst3 (cystatin C)
- Ctxn2 (cortexin 2)
- Cit (citron)
- Dock11 (dedicator of cytokinesis 11)
- Dpp10 (dipeptidylpeptidase 10)
- Edn3 (endothelin 3)
- Etv1 (ets variant 1)
- Fam81a (family with sequence similarity 81, member A)
- Fbp1 (fructose bisphosphatase 1)
- Fev (FEV transcription factor, ETS family member)
- Gadd45b (growth arrest and DNA-damage-inducible 45 beta)
- Galnt13 (polypeptide N-acetylgalactosaminyltransferase 13)
- Gc (vitamin D binding protein)
- Gcg (glucagon)
- Gfra3 (glial cell line derived neurotrophic factor family receptor alpha 3)
- Gls (glutaminase)
- Gnai1 (G protein subunit alpha i1)
- Gnas (GNAS complex locus)
- Gpr119 (G-protein coupled receptor 119)
- Gpx3 (glutathione peroxidase 3)
- Grb10 (growth factor receptor bound protein 10)
- Gria2 (glutamate receptor, ionotropic, AMPA2 (alpha 2))
- Gria3 (glutamate receptor, ionotropic, AMPA3 (alpha 3))
- Hapln1 (hyaluronan and proteoglycan link protein 1)
- Hhatl (hedgehog acyltransferase-like)
- Higd1a (HIG1 domain family, member 1A)
- Igsf21 (immunoglobulin superfamily, member 21)
- Irx1 (Iroquois homeobox 1)
- Irx2 (Iroquois homeobox 2)
- Kcnip3 (Kv channel interacting protein 3, calsenilin)
- Kcnk3 (potassium channel, subfamily K, member 3)
- Klb (klotho beta)
- Klhl13 (kelch-like 13)
- Lpl (lipoprotein lipase)
- Mafb (MAF bZIP transcription factor B)
- Mamld1 (mastermind-like domain containing 1)
- Map3k15 (mitogen-activated protein kinase kinase kinase 15)
- Mfap2 (microfibrillar-associated protein 2)
- Nap1l5 (nucleosome assembly protein 1-like 5)
- Ndst4 (N-deacetylase/N-sulfotransferase (heparin glucosaminyl) 4)
- Nefm (neurofilament, medium polypeptide)
- Nudt11 (nudix hydrolase 11)
- Nxph1 (neurexophilin 1)
- Oxtr (oxytocin receptor)
- Pak3 (p21 (RAC1) activated kinase 3)
- Pappa2 (pappalysin 2)
- Pcsk1n (proprotein convertase subtilisin/kexin type 1 inhibitor)
- Pdk4 (pyruvate dehydrogenase kinase, isoenzyme 4)
- Rbp4 (retinol binding protein 4, plasma)
- Pou6f2 (POU domain, class 6, transcription factor 2)
- Ppp2r2b (protein phosphatase 2, regulatory subunit B, beta)
- Ptprd (protein tyrosine phosphatase receptor type D)
- Pyy (peptide YY)
- Rab3c (RAB3C, member RAS oncogene family)
- Rasgrf2 (RAS protein-specific guanine nucleotide-releasing factor 2)
- Rcn3 (reticulocalbin 3, EF-hand calcium binding domain)
- Resp18 (regulated endocrine-specific protein 18)
- Rgs4 (regulator of G-protein signaling 4)
- Serping1 (serine (or cysteine) peptidase inhibitor, clade G, member 1)
- Sfrp5 (secreted frizzled-related sequence protein 5)
- Slc25a33 (solute carrier family 25, member 33)
- Slc38a5 (solute carrier family 38, member 5)
- Slc7a2 (solute carrier family 7 (cationic amino acid transporter, y+ system), member 2)
- Smarca1 (SNF2 related chromatin remodeling ATPase 1)
- Sstr2 (somatostatin receptor 2)
- Tmem59l (transmembrane protein 59-like)
- Ttr (transthyretin)
- Upp1 (uridine phosphorylase 1)
- Vwde (von Willebrand factor D and EGF domains)

Gene set: Pancreatic A Cell Pancreas CL:0000171
